# autosomal dominant pseudohypoaldosteronism type 1

Organism: Danio rerio
Source: Alliance of Genome Resources disease annotations
Evidence codes: IEA electronic annotation

A pseudohypoaldosteronism characterized by Salt wasting resulting from renal unresponsiveness to mineralocorticoids that has material basis in heterozygous mutation in the NR3C2 gene on chromosome 4q31.

Associated genes (1):
- nr3c2 (nuclear receptor subfamily 3, group C, member 2): implicated via orthology, IEA based on NR3C2 (Hsa), Nr3c2 (Mmu)

Identifier: DOID:0060855
Synonyms: autosomal dominant PHA 1; PHA1A; pseudohypoaldosteronism, type I, autosomal dominant; pseudohypoaldosteronism, type I, dominant
Parent terms: is a autosomal dominant disease; is a pseudohypoaldosteronism
